Disease: porphyria
Species: Mus musculus
Database: Alliance of Genome Resources disease annotations
Description: An inherited metabolic disorder that involves certain enzymes in the heme bio-synthetic pathway resulting in the overproduction and accumulation of the porphyrins.
Identifier: DOID:13268
Synonyms: disorder of porphyrin and hem metabolism; disorder of porphyrin metabolism; hematoporphyria; porphyrias; porphyrin disorder; porphyrin disorders
Parent terms: is a inherited metabolic disorder
Child terms with annotated genes: cutaneous porphyria (3); acute porphyria (20); Hepatic Porphyrias (18)
Evidence codes: IEA electronic annotation

Associated genes (8):
- Aco1 (aconitase 1): implicated via orthology, IEA based on Irp-1A (Dme)
- Ppox (protoporphyrinogen oxidase): implicated via orthology, IEA based on Ppox (Dme)
- Ireb2 (iron responsive element binding protein 2): implicated via orthology, IEA based on Irp-1A (Dme)
- Gbe1 (1,4-alpha-glucan branching enzyme 1): implicated via orthology, IEA based on Agbe (Dme)
- Hmbs (hydroxymethylbilane synthase): implicated via orthology, IEA based on HMBS (Hsa)
- Alas1 (aminolevulinic acid synthase 1): marker via orthology, IEA based on Alas1 (Rno)
- Urod (uroporphyrinogen decarboxylase): marker via orthology, IEA based on Urod (Rno) | implicated via orthology, IEA based on Urod (Dme)
- Epo (erythropoietin): implicated via orthology, IEA based on EPO (Hsa)

Further genes annotated to more specific terms (16):
- Abcg2 (ATP binding cassette subfamily G member 2 (Junior blood group))
- Alad (aminolevulinate, delta-, dehydratase)
- Alas2 (aminolevulinic acid synthase 2, erythroid)
- Clpx (caseinolytic mitochondrial matrix peptidase chaperone subunit)
- Cpox (coproporphyrinogen oxidase)
- Cyp1a1 (cytochrome P450, family 1, subfamily a, polypeptide 1)
- Cyp1a2 (cytochrome P450, family 1, subfamily a, polypeptide 2)
- Fech (ferrochelatase)
- G6pd2 (glucose-6-phosphate dehydrogenase 2)
- G6pdx (glucose-6-phosphate dehydrogenase X-linked)
- Gstm1 (glutathione S-transferase, mu 1)
- Gstm2 (glutathione S-transferase, mu 2)
- Gstm3 (glutathione S-transferase, mu 3)
- Gstm6 (glutathione S-transferase, mu 6)
- Hfe (homeostatic iron regulator)
- Uros (uroporphyrinogen III synthase)
